Organism: Rattus norvegicus
Source: Reactome, Enrichment Map gene sets
Note: members projected from human orthologs

Genes (21):
- Fgf10 (fibroblast growth factor 10)
- Fgf17 (fibroblast growth factor 17)
- Fgfr1 (Fibroblast growth factor receptor 1)
- Fgf2 (fibroblast growth factor 2)
- Gab1 (GRB2-associated binding protein 1)
- Fgf1 (fibroblast growth factor 1)
- Fgf20 (fibroblast growth factor 20)
- Fgf3 (fibroblast growth factor 3)
- Ptpn11 (protein tyrosine phosphatase, non-receptor type 11)
- Fgf5 (fibroblast growth factor 5)
- Pik3r1 (phosphoinositide-3-kinase regulatory subunit 1)
- Fgf8 (fibroblast growth factor 8)
- Kl (Klotho)
- Fgf22 (fibroblast growth factor 22)
- Fgf6 (fibroblast growth factor 6)
- Pik3ca (phosphatidylinositol-4,5-bisphosphate 3-kinase, catalytic subunit alpha)
- Grb2 (growth factor receptor bound protein 2)
- Fgf9 (fibroblast growth factor 9)
- Frs2 (fibroblast growth factor receptor substrate 2)
- Fgf4 (fibroblast growth factor 4)
- Fgf23 (fibroblast growth factor 23)

Pathway: PI-3K cascade:FGFR1
Identifier: R-RNO-5654689.1
